immunodeficiency 95
Caenorhabditis elegans, Alliance of Genome Resources disease annotations

A primary immunodeficiency disease that is characterized by the onset of recurrent and severe viral respiratory infections in infancy or early childhood and that has material basis in homozygous loss-of-function mutation in the IFIH1 gene on chromosome 2q24.

Identifier: DOID:0061065
Synonyms: IMD95
Parent terms: is a autosomal recessive disease; is a primary immunodeficiency disease
Evidence codes: IEA electronic annotation

Associated genes (1):
- drh-1 (Helicase ATP-binding domain-containing protein;RNA helicase): implicated via orthology, IEA based on IFIH1 (Hsa)
